Organism: Macaca mulatta
Source: Gene Ontology annotations
Aspect: molecular function
Evidence codes: IBA biological aspect of ancestor

Genes annotated directly (2):
- GCG: enables, IBA
- GIP (gastric inhibitory polypeptide): enables, IBA

GO term: glucagon receptor binding
Binding to a glucagon receptor.
Identifier: GO:0031769
Parent terms: is a G protein-coupled receptor binding
